ovary epithelial cancer
Homo sapiens, Harmonizome dataset DISEASES Text-mining Gene-Disease Association Evidence Scores

An ovarian cancer that is derived_from ovarian surface epithelium. (Human Disease Ontology, DOID_2152)

Set type: disease
Association: gene-disease associations from automated text-mining of biomedical literature
Measurement: association by text-mining

Genes (731):
TP53, BRCA1, ERBB2, BRCA2, KRT7, FOLR1, WFDC2, CDH1, FOLR2, KRT20, MMP2, ESR1, PGR, EGFR, MUC16, WT1, VEGFA, TOP1, MSLN, ARID1A, NBPF10, CLDN3, CD86, CHAD, IL2,
BIRC5, AKT1, HRAS, BCL2L1, PIP5KL1, ABCB1, KRAS, PIP5K1C, PIK3CA, PIP5K1A, MUC1, DAB2, KLK10, BAX, MMP9, CD44, NRAS, BST1, L1CAM, PTGS2, DPH2, F2, CASP3, ONECUT3, IGHV3-30,
CDX2, PCNA, PIP5K1B, PAX8, PTEN, EDNRA, RSF1, CDKN2A, CTNNB1, SPA17, MSH6, CDKN1A, SPON1, CALB2, MSH2, TNFSF10, TRIM42, DPH1, CLDN4, HNF1B, PLAU, CDH2, ESR2, FN1, RNASEK,
MLH1, REEP5, PPP2R1A, EDN1, ALPP, ALPG, MVP, HIF1A, MFGE8, ALPL, TERT, GSC, MTOR, KLK6, GNRHR, FGF2, AFP, TCEAL2, CCND1, FOXP3, PTGER4, SCGB1C1, CXCL8, CD4, SLC46A1,
SMUG1, TIMP2, CLDN7, ZNF217, SEBOX, PPP4R3A, MMP14, IP6K2, SRC, HSP90AA1, TMPRSS3, EPCAM, ILK, CATSPERZ, MED7, POLD2, MCRIP2, SLC2A1, ABCC2, ABCC3, KLK4, ZNF77, ANXA4, SPOCK2, CD34,
HBA1, EIF3A, DIRAS3, CLEC3B, EPHA2, ZEB1, ERBB3, CHMP4C, ABCC1, HBA2, BECN1, TGFB1, TXNL1, PLG, THBS1, CD24, ASTL, SCGB2A1, XIAP, MFAP5, KLK11, MTA1, MTSS1, TMEM259, SCGB1D2,
HPSE, CD247, MMP7, HSPA14, CSF2, KLK1, SAT1, ADAM7, ST14, MDM2, CTSD, KLK8, HSPA9, TSPO, NACC1, ALB, FASLG, AMHR2, UPK3A, HEXA, SAR1B, HMGA2, BCL2, SALL2, PARP1,
AURKB, PTHLH, LAPTM4B, TWNK, ANXA5, DEFB129, LGALS1, PAEP, LACTB2, TNF, ANPEP, CSH1, SKP2, COL4A5, COL16A1, NOM1, TRIM36, CD40, TGFB2, BMI1, ABCA9, HLA-C, AARSD1, GSTA4, CSH2,
ABCC4, NME2, VEGFC, IFNA1, AMBP, OSGIN2, UNC45A, PTRH2, GSTA1, GBGT1, EIF5A2, SPIN1, GNRH1, ABCA10, BTG3, ABCA6, SGO1, STAT3, MUC2, AR, OCIAD2, SMARCA5, BRD7, PMS2, RRAS2,
DACH1, MET, ERBB4, FLT1, JUN, GSTP1, CASP8, KDR, CRABP1, POU6F1, CTSB, GSTA3, BUB1B, DICER1, GSTA2, CTBP2, BSG, TSPAN9, PTGS1, FUT4, EZH2, GNPDA1, ATG9A, LIMS2, XCL2,
TRMT1, CDK12, MIR100, ABCG2, ZDHHC2, KRT72, COLCA1, BTNL9, CSK, RNF125, IGKV3-20, FUT2, IGF2BP1, ITIH4, NCAM1, CDK2, SCARA3, CASP9, RAB34, PDGFRB, MIRLET7B, CILK1, NME1-NME2, PHF13, HMGA1,
VEGFD, RBMS1, CCNB1, MAP3K20, WT1-AS, USP44, FST, TTF1, DPP4, CHMP2A, BCAS4, SOHLH2, ERCC1, CD274, HLA-A, SAA4, PLXDC1, LIMS3, PAK1, ZNF91, FOLR3, DKK1, IL6, CTNNBL1, SLC31A2,
CLDN6, PARP3, HGFAC, SLC31A1, PROK1, SYP, AGO1, CNN3, HLA-DQB2, CDH6, SERPINB11, KLK14, GPX3, EIF2AK3, SFRP1, HORMAD1, PDGFRL, HP, AHRR, MSH3, LOXL3, HPR, CD80, SERPINB5, ZEB2,
TOP3A, AREG, OPCML, VASH2, DNTT, BHLHE23, HLA-B, LHX9, EIF4EBP1, NUDCD1, TOP2A, ELAVL1, GNB1L, ILF3, FSCN1, PROM1, TYMS, NLRP4, FAP, MAP2K4, SGPP1, GSTK1, C1D, IL10, FOS,
ARPC1A, FOXJ1, DUSP5, ZNF675, NANOG, CDKN1B, SNCG, ULBP1, CLU, CD58, PTN, FSHR, FUT9, CAV1, AURKA, CD28, ENG, NBPF8, FGFBP2, IMPDH2, RPL8, IGF2, SLC60A2, NTM, TPD52,
LMX1A, EPHB4, CXCL12, SOX2, FGF16, ATP7A, CDK1, MYBL2, CDK4, HLA-DOA, PPP1CA, SPP1, BCAM, SERPINA4, SCGB2A2, CDC23, SHROOM2, TAP1, MUC5B, EIF5A, ANGPT1, TF, ABCA5, STMN3, IGFBP3,
IMPDH1, NOTCH3, IGF1R, CSAG2, CSAG3, PTK2, NFIA, STS, UBE4A, TLE3, HSD17B12, MAP4, ENO2, DLC1, CAMK2N2, MAD1L1, CSN1S1, EDA2R, ZG16B, MIR346, ZNF331, ARHGDIB, MAP3K4, DNMT3A, ZMYND10,
MKI67, FTH1, ATP1B2, MTDH, RGS5, NFIB, MRPS7, S100A1, MX1, TK1, ZNF143, SMARCA4, HAS3, CCNE1, CALM3, CALM2, ANKRD6, ATOX1, CDCA8, NKTR, ABCA8, CALM1, LRG1, IFI16, DESI2,
LOXL4, SEMA3E, GSK3B, SIGLEC9, SC5D, ETV4, HLA-G, RASIP1, FOXD2, GPR4, SLPI, TIMP3, IRAG1, PTPRM, SNX1, MIB1, GEMIN6, AP1AR, USP2, CD47, GPER1, SMAD4, COL18A1, TRAC, RPS18P12,
RPS18, IFI6, AHR, TICAM2, OR2AG1, LGALS3, SPINK1, TCIM, WDR77, THBS2, AKT2, BRMS1, KLK5, MTHFS, HTR3A, MIR187, BRMS1L, PALB2, RASSF1, MYC, PTPA, PTH, FTL, IDI1, LALBA,
CHGA, NR5A1, CCL25, HIPK3, TACC2, NES, YBX1, TEAD4, SFN, TMEM185A, ETS1, SUPT20H, CD9, TIPE2, MN1, TYMP, FETUB, NAP1L1, THBD, IFITM1, SFRP5, SMAD2, F8, IQGAP1, MIR22,
FASN, CLDN15, RBBP7, SHC2, TNS4, SHBG, CEACAM6, CLEC4A, LCK, CYP1B1, ANGPT2, KRT4, RGS17, XCL1, PSME1, ZIC4, AGR3, SIGLEC7, TSG101, CDK20, CEACAM5, RGS10, MCL1, CHST4, RPS6KB1,
PIP, UQCRFS1, GMFB, PLA2G12A, CSTA, TNFRSF10B, NKX2-1, MGAT5, SP3, CAPG, SSBP2, LOXL2, PNPT1, IL1B, WDR62, IL3, ARAP2, IPO7, SOD2, RAD51C, FCGBP, SSBP1, EN1, NDUFS1, RAD51,
NOTCH4, COPS5, FRAT1, TUBA1B, DNAJC15, NFIC, C1orf167, NFIX, BNIP2, PANX2, KLRK1, AQP1, HSPD1, CD163, HBEGF, PPP1R3A, KLK7, ABCF2, NFE2L2, IRAG2, SORT1, USP14, CACNA1B, LGALS7, AMY1B,
AMY1C, AMY1A, LGALS7B, HTRA3, LONP1, MYEF2, HTRA2, JUP, CYP19A1, MAPK1, TAGLN, SLC45A3, PLXND1, HTRA1, NEU4, CBX7, POLE, PPP2R1B, EMP2, EPHB1, NEU3, ETV5, MGP, NEU2, IL6ST,
HHAT, GAST, IFI30, CAND2, U2AF1, ITGA3, SMAD3, IGFBP7, PDGFA, HOXA10, TFPI2, SATB2, IFNAR2, TSPY1, OCIAD1, TSPY3, TSPY10, MAGEA4, STAB2, SRSF2, GPC3, VIL1, S100P, FRZB, MC1R,
HK2, INHA, MUC6, THY1, KCNMA1, KLKB1, H2AX, AMACR, SACS, MUC21, ALPI, RGPD3, CXCL14, OMA1, FHIT, PIK3CG, CDH13, KRT10, CRP, GATA3, CALCR, GSS, GSTM2, SDC3, PZP,
ANKRD1, GNRH2, TCF21, PITX2, SART1, MLANA, RPS6, TRPC4, VASH1, ICAM3, TP53AIP1, RANBP2, PRSS8, IRF9, B3GAT1, CACNA1A, BID, EWSR1, PEG3, ATP2B1, KRT5, LTBP3, ZNF135, RUNX1, GPC1,
CALCA, GKN2, LYZ, LTBP2, MCAM, ABO, PPP1R15A, MNX1, IVL, ACTA2, ST6GAL1, BAD, LIFR, TRPC3, RAB8A, IGFBP1, KRT18, MRI1, GRIA2, SNAI1, IFNAR1, GNB1, TRPC1, ASPH, NME1,
JMJD6, INSL3, ACP3, MIR148B, PDPN, SOSTDC1
